HSPBAP1 (Homo sapiens): relations recorded in curated interaction databases

HSPBAP1 interacts with ABHD10 (BioGRID) [PMID 33961781]; ARHGEF5 (IntAct/BioGRID) [PMID 25416956, 32296183]; CASP6 (IntAct) [PMID 32814053]; FGFR3 (IntAct) [PMID 32814053]; FOXD4L6 (IntAct/BioGRID) [PMID 26186194, 28514442, 33961781]; GSN (IntAct) [PMID 32814053]; HIP1 (IntAct) [PMID 32814053]; HOXA5 (IntAct/BioGRID) [PMID 24981860]; HSPB1 (IntAct) [PMID 32814053]; IMPDH1 (BioGRID) [PMID 33961781]; KIF1B (IntAct) [PMID 32814053]; KRI1 (IntAct/BioGRID) [PMID 24981860]; KRR1 (IntAct/BioGRID) [PMID 24981860]; LAMP2 (IntAct) [PMID 32814053]; MAGEA1 (IntAct/BioGRID) [PMID 26186194, 28514442, 33961781]; MRPS6 (IntAct/BioGRID) [PMID 24981860]; NCALD (IntAct/BioGRID) [PMID 28514442, 33961781]; NUTM1 (IntAct/BioGRID) [PMID 25416956]; PRPF40A (IntAct) [PMID 32814053]; PTN (IntAct/BioGRID/HPRD) [PMID 16169070]; RIPK3 (BioGRID) [PMID 29883609]; RNF123 (BioGRID) [PMID 29676528]; RPS29 (IntAct/BioGRID) [PMID 24981860]; SDE2 (IntAct/BioGRID) [PMID 24981860]; SERPINC1 (IntAct/BioGRID) [PMID 24981860].
HSPBAP1 interacts with TK1 (IntAct/BioGRID) [PMID 21900206]; WFS1 (IntAct) [PMID 32814053]; XAF1 (BioGRID) [PMID 33961781].